Compound: PD226111
Species: Homo sapiens
Database: Probes & Drugs

Targets (4):
- GAA (alpha glucosidase): biochemical pActivity 6.75
- ALDH1A1 (aldehyde dehydrogenase 1 family member A1): biochemical pActivity 4.45
- HPGD (15-hydroxyprostaglandin dehydrogenase): biochemical pActivity 4.65
- KDM4E (lysine demethylase 4E): biochemical pActivity 4.6
